GO term: L-cystine transmembrane transporter activity
Species: Saccharomyces cerevisiae S288C
Database: Gene Ontology annotations
Description: Enables the transfer of L-cystine from one side of a membrane to the other.
Identifier: GO:0015184
Parent terms: is a sulfur amino acid transmembrane transporter activity; is a L-amino acid transmembrane transporter activity; is a modified amino acid transmembrane transporter activity
Aspect: molecular function
Evidence codes: IBA biological aspect of ancestor; IGI genetic interaction

Genes annotated directly (1):
- ERS1 (cystinosin-like protein ERS1): enables, IGI with UniProtKB:O60931 PMID:15885099; IBA
